Organism: Drosophila melanogaster
Source: FlyBase phenotype annotations (phenotypic class, or the anatomical structure affected)

Genes whose perturbation gives this phenotype (1):
- LanB1 (LanB1): LanB1<1B1> PMID:19906841

Phenotype: muscle cell of mesothoracic ventral longitudinal muscle 1
Any muscle cell (FBbt:00005074) that is part of some mesothoracic ventral longitudinal muscle 1 (FBbt:00058380).
Identifier: FBbt:00000549
Synonyms: T2 VL1 cell
Parent terms: is a mesothoracic ventral longitudinal muscle cell; is a muscle cell of ventral longitudinal muscle 1; part of mesothoracic ventral longitudinal muscle 1
